Organism: Homo sapiens
Source: ChEA3 tissue library, fibroblast
Content: genes co-expressed with the factor in samples of this tissue

Co-expressed genes (300):
AC000374.1, EDN3, SETP17, AC074338.5, RP11-351O1.3, E2F3P1, AC103563.2, MARK2P6, DSG4, SPRR2C, SUPT4H1P1, XXBAC-BPG116M5.17, CCR5, RP11-44N21.2, CD1C, RNF148, IGLV2-11, SERTM2, RP5-1166A24.1, RESP18, PPP1R26P4, CALCA, APOBEC1, FAM47B, GPR6,
PTCD2P2, TGM7, REXO1L12P, CXCR2P1, SLC22A24, RP11-81M19.1, PMM2P1, AC079355.1, LRIT1, OSBPL9P4, GOLGA8CP, SLC22A8, REXO1L5P, LIPF, CICP18, ANHX, RP5-1128N12.2, MAGEA7P, RP11-59E19.3, RP11-554D14.1, FNDC3CP, OR5M8, SLC9B1P2, CRYAA, OR4K1,
AC016908.1, AGGF1P4, ZNF971P, OR4A43P, KRTAP10-5, MAGEB16, SPATA31D2P, RP11-90K18.1, AC092646.1, SSU72L2, RP11-810K23.10, TARS2P1, RP11-382F24.1, COL6A5, RP11-646J21.7, OR1X5P, RAC1P8, CYP11B2, ANKRD26P2, OR11H4, WBP1LP1, ZNF285CP, RP13-977E11.1, RP11-500M10.1, RP11-60C6.3,
TRIM43CP, UGT2B25P, RP11-321E2.8, OR1G1, CH507-236L23.4, RP11-127H13.1, RP11-813N20.2, OR7E25P, RP11-61D1.3, IGHV3-57, BECN1P2, VN1R96P, GTF2IP3, OR4C9P, PRSS58, RP3-492P14.2, C7orf33, LRIT2, OR4A46P, RP11-589F4.2, CTD-2343P13.1, OR52E6, OR4V1P, CT45A2, USP17L18,
OR10T2, RP11-368M16.10, OR6C74, RP11-638L3.2, FAM90A6P, IFNWP18, OR4D11, OR4C14P, CTD-2564P9.3, CCDC166, FAM90A5, IGHEP1, IGKV1-37, OR4A18P, AC062016.3, FAM90A14, TCP10L3, AC016907.2, OR5L2, RP11-659P15.2, AC069513.1, OR13C8, RP11-983G14.2, RP11-983G14.5, VN1R5,
VN1R9P, CBLN4, AC079776.6, OR4G1P, SLC17A3, MTCYBP20, AC006022.4, TSPY10, CLDN25, OR7E8P, CEACAM18, RP11-775A1.2, IGHV3-42, RP4-555N2.4, KRTAP12-2, RNASE9, AP001425.14, CTC-344H19.6, GLYATL3, AC012075.1, IL22RA2, OR6B2, RP11-266I3.9, RP1-272E8.2, EIF2AP4,
CLDN17, MTND2P11, OR2M5, CSHL1, IGHV1OR15-3, KRTAP4-6, DUX4L20, DUX4L22, DUX4L23, DUX4L24, AC116050.1, RP11-91K8.4, SLITRK2, MGAT2P2, NKX6-3, DUX4L25, GCSHP1, MROH2A, GSTA7P, AC098826.5, DSCR4, RP11-402P6.15, GUCA2B, SALL4P2, TRPC7,
FAM90A24, OR9A1P, GHC-602D8.2, TNP2, HM190170.1, PGBP, CDH16, MTND4P34, RP11-68L18.2, AC007115.3, MS4A8, NIPA2P1, STATH, SLC38A8, RP11-314A15.2, THAP12P5, NXNP1, SPPL2C, CCDC187, TRIM49D2, AC073135.8, CICP6, SCGB1D1, RP11-404F10.6, OR2Y1,
RP11-1360M22.2, RP11-810K23.6, RP11-126O22.4, CCDC63, RP11-536C10.20, UGT2A3, RP13-266I11.1, OR4D7P, NMNAT1P2, LCN6, EXOGP1, CLEC19A, OR2M4, FGF3, DUX4L35, OR9L1P, OR52M2P, SSX6P, MAGEA11, BSNDP4, SIGLEC28P, EIF4BP4, AC103564.6, UGT2B26P, TUBA3GP,
TSPY3, RP11-769N21.2, SFTPA1, RP11-294C11.1, PHB1P17, GOLGA6B, TRBV21-1, CENPUP1, MTND1P31, FOXD4L4, ZDHHC20P4, DUX4L16, AGGF1P5, KRABD5P1, OR5AK2, CT476828.20, NLRP13, MYO5BP2, POM121L8P, AF146191.8, NMNAT1P4, RP3-358H7.1, PPP1R14BP5, RP11-342M3.2, SERPINA4,
PVALEF, PDYN, FAM90A27P, PRR20C, MRGPRX4, CTD-2557P19.4, ZNF209P, GAS2L1P2, DCLK3, GGT3P, TNN, IGHV3-21, RP11-119H12.3, TACC1P1, IGFL1P2, DRD5P2, MS4A13, KCNK4, WNT1, NBPF4, SLC2A3P2, TAS2R62P, RP11-603B13.1, CH507-210P18.3, OR7E121P,
MAGEB4, MTND5P27, RP11-216M21.4, RP4-614C10.3, MC3R, EDAR, MAP3K19, ZAN, REG1B, CEACAMP3, MTCO1P1, RP11-335L23.2, OTOF, ACTRT1, USP17L7, TRIML1, MYO1A, AC111200.7, SPEM2, RP11-203F10.1, KRT37, RNASEH2B, MTCYBP29, RP1-300I2.2, RP11-399D15.1

Transcription factor: DBX2 (developing brain homeobox 2)
